Organism: Homo sapiens
Source: DisGeNET, all sources
Class: Disease or Syndrome

Score 0.1 to 0.3 (1):
HAMP

Score below 0.1, mostly text-mined (25):
SLC40A1, FTL, HFE, CRP, GPT, ALB, FHL3, GGT1, IFNG, IL2, IL6, SERPINA1, PKLR, STXBP2, TFRC, TNF, WNT2, EIF3A, GDF15, NAAA, TMPRSS6, GGTLC5P, GGTLC3, GGT2P, GGTLC4P

Disease: Hyperferritinaemia
UMLS: C3854388
